# GFI1B (growth factor independent 1B transcriptional repressor)

Organism: Homo sapiens
Source: ChEA3 tissue library, retina
Content: genes co-expressed with the factor in samples of this tissue

Co-expressed genes (300):
RPS4XP5, TTC6, BCORP1, RPL7L1P10, RP11-678L1.1, SERTAD4BP, FMO5, WFDC12, TPRXL, RP11-47I22.4, MOBP, PLA2G2D, SRARP, RP11-167N24.3, EPS15P1, BMS1P8, RP11-386I23.1, BMS1P17, SPTA1, CYP4F8, CYP2B7P, ZNF200, NANOG, SLC27A5, FAM181B,
PATE2, AP005901.1, NOX5, TNIP3, PRDM7, LMNTD1, MTND4P8, MTCO3P39, TMCO5B, FCRL2, MTND1P15, CD3G, SLC18A1, FCRL3, CTC-250P20.1, MZB1, MAB21L4, ZNF774, MTCO1P11, RP11-749H20.3, MTCO1P51, ANXA13, RBMY2FP, XCR1, MTND4P22,
CHIAP2, MTND5P16, MTND5P35, CYP4F11, TRPM6, RP11-1003J3.1, PGLYRP4, LGALS14, HMGB4, ADGRF5P1, ADGRF2P, AKNAD1, CD84, ATP5PDP1, CFAP107, ADCY10, EIF4BP4, RP11-638I8.1, THAP12P9, PACRGL, RP11-342M3.2, ABCA9, LALBA, IGHV3-16, EPPIN,
RP11-646I6.3, SULT1C5P, SPATA31D4, MTCO3P4, DNAH8, OR4D9, TPTE2P2, SPATA31D2P, HTN3, MTND5P3, ARHGAP15, PATE4, TTC34, EFCAB12, MARCKSL1P2, FOXD4L5, SULT2A1, FUT1, SSX3, DEFB116, HTRA4, OR2T27, SLC25A45, RP11-639F1.3, KIAA2012,
CA5A, TRPM8, OR4N2, WDR93, PGBD4, UMOD, AC008072.1, PRAMEF1, TMEM45A, RP11-9J18.1, CNR2, SSX2, ENAM, KIR2DL3, IGHVII-51-2, APELA, RP5-1063M23.3, USHBP1, EFCAB3, MAGEA10, HLA-DQB2, AP002962.1, MTND1P20, ADRB3, RP4-569D19.5,
MTND2P12, OFD1P12Y, RDH16, SLC52A1, DIPK2B, FCRL1, MTCYBP16, SLC19A4P, RP1-274L7.4, RP3-393P12.1, EFCAB5, TAT, CSN2, GSTA12P, SPN, BORCS8, RP11-44F14.1, PDE1B, SPP2, HTN1, MTCO2P31, RP11-44D5.1, AC012513.4, STK31, SLC7A7,
MTATP6P17, ADGRE4P, OR7E99P, CTD-2521M24.4, MROH2B, ADGRF1, RP11-169L17.3, EGR3, CLEC9A, CD1E, FAM216B, HEMGN, C8orf34, OFCC1, GMFG, CCL4, TAMM41, CYP2E1, TSPY3, SIGLECL1, ZNF812P, MTND1P10, MTND5P9, LPAL2, MEIG1,
MTND2P4, BP-2171C21.2, H2ACP1, RBMY2OP, RP11-321E2.12, MTND5P27, DPPA4, KRTAP3-4P, LRRC74B, SPATA6L, AC010980.2, ACOXL, TNFRSF9, OR10J9P, KRTAP26-1, CH17-164J11.1, RP11-402K9.1, CHP2, LDHAL6CP, TPTE2P6, KCNV1, OR5AR1, RCSD1, OR2Z1, RP11-846F4.6,
MIPOL1, VENTX, TRGV8, ZNF519P1, AL138479.3, RP11-128B16.5, MUC17, FRG2FP, AC009237.4, RP11-455G16.1, LINC00680, LILRB4, AC004980.9, TBC1D8B, CRACR2A, MTND1P28, RP11-15J10.8, MTCO3P24, SKINT1L, RP11-287F9.1, ELOC, RP11-1281K21.10, CEACAM8, OR11G1P, RP1-34L19.1,
TLR10, NPAP1P6, CYP2C9, SHE, TESPA1, AC008565.1, ANKUB1, OR51G1, GBP5, MCOLN2, ALG14, RP11-226E21.4, C4orf17, IQCF3, DYTN, IGHV3-37, RP11-286H14.1, MTND5P24, KIR3DX1, RP11-271K11.5, OR9I3P, C1QTNF9, GADL1, AC004076.7, IFNW1,
MTCO2P21, MMRN2, RP5-1198O20.5, MIA2, OR1L1, ATAD3C, SPATA2P1, AC079248.1, CYP4A11, LRRC37A9P, RBMY2BP, TCAF2, ICAM2, ABO, MORN3, KCNJ5, C9orf152, FLJ42102, AL356289.1, UBTFL1, CCDC83, OPRM1, BLOC1S6, SLFN12L, HNRNPCP9,
LRRC37A5P, GIMAP5, TEX35, CTC-459F4.7, OR52J1P, HYKK, OR2M3, TCEANC2, NPSR1, SLC22A9, ZNF519P3, NR5A2, C12orf60, SLC2A5, CFTRP1, COL28A1, KMO, RP11-526A4.1, TMCO5A, RHD, IGSF6, RNASE9, AC009091.1, WDR95P, FAM241A
